Organism: Homo sapiens
Source: GTRD 20.06 (part 5 of 7)
Method: at least one ChIP-seq meta-cluster of the factor in the promoter, -1000 to +100 bp from the transcription start site

Bound genes, continued:
LINC01635, LINC01638, LINC01643, LINC01664, LINC01679, LINC01684, LINC01686, LINC01694, LINC01696, LINC01703, LINC01704, LINC01708, LINC01711, LINC01716, LINC01730, LINC01775, LINC01778, LINC01779, LINC01780, LINC01781, LINC01802, LINC01812, LINC01816, LINC01826, LINC01837,
LINC01844, LINC01852, LINC01888, LINC01890, LINC01895, LINC01906, LINC01907, LINC01910, LINC01914, LINC01915, LINC01923, LINC01925, LINC01926, LINC01929, LINC01931, LINC01944, LINC01960, LINC01962, LINC01964, LINC01968, LINC01970, LINC01972, LINC01990, LINC02003, LINC02013,
LINC02015, LINC02018, LINC02026, LINC02028, LINC02029, LINC02055, LINC02068, LINC02078, LINC02090, LINC02093, LINC02098, LINC02099, LINC02104, LINC02112, LINC02126, LINC02130, LINC02139, LINC02159, LINC02160, LINC02166, LINC02168, LINC02169, LINC02171, LINC02172, LINC02174,
LINC02175, LINC02201, LINC02202, LINC02209, LINC02218, LINC02223, LINC02226, LINC02236, LINC02243, LINC02245, LINC02253, LINC02259, LINC02265, LINC02274, LINC02280, LINC02288, LINC02289, LINC02321, LINC02328, LINC02343, LINC02352, LINC02356, LINC02361, LINC02366, LINC02367,
LINC02371, LINC02377, LINC02387, LINC02388, LINC02391, LINC02392, LINC02404, LINC02412, LINC02424, LINC02453, LINC02454, LINC02458, LINC02482, LINC02517, LINC02518, LINC02524, LINC02525, LINC02535, LINC02538, LINC02542, LINC02547, LINC02550, LINC02552, LINC02569, LINC02572,
LINC02577, LINC02579, LINC02593, LINC02608, LINC02609, LINC02610, LINC02611, LINC02613, LINC02614, LINC02615, LINC02624, LINC02642, LINC02643, LINC02683, LINC02684, LINC02693, LINC02709, LINC02715, LINC02716, LINC02722, LINC02724, LINC02733, LINC02734, LINC02739, LINC02754,
LINC02756, LINC02757, LINC02762, LINC02777, LINC02815, LINC02817, LINC02823, LINC02843, LINC02845, LINC02846, LINC02848, LINC02851, LINC02863, LINC02870, LINC02872, LINC02873, LINC02875, LINC02882, LINC02884, LINC02889, LINC02901, LINC02909, LINC02914, LINC02920, LINC02941,
LINC02944, LINC02947, LINC02951, LINC02958, LINC02961, LINC02971, LINC02980, LINC02981, LINC02982, LINC02983, LINC02984, LINC02985, LINC02987, LINC02997, LINC03002, LINC03007, LINC03008, LINC03009, LINC03011, LINC03014, LINC03015, LINC03016, LINC03019, LINC03023, LINC03033,
LINC03040, LINC03050, LINC03053, LINC03057, LINC03062, LINC03065, LINC03070, LINC03100, LINC03140, LINC03143, LINC03146, LINC03234, LINC03235, LINS1, LIPA, LIPC-AS1, LIPE, LIPH, LIPT1, LIPT2, LIPT2-AS1, LITAF, LITATS1, LIX1L, LIX1L-AS1,
LL0XNC01-250H12.3, LLGL1, LLGL2, LLPH, LLPH-DT, LMAN1, LMAN1L, LMAN2, LMAN2L, LMBR1, LMBR1L, LMBRD1, LMBRD2, LMCD1, LMF1, LMF2, LMLN, LMNA, LMNB1, LMNB1-DT, LMNB2, LMNTD1, LMNTD2, LMO2, LMO3,
LMO4, LMO7, LMO7-AS1, LMOD1, LMTK2, LMTK3, LMX1B, LMX1B-DT, LNC-LBCS, LNC-RHL1, LNCATV, LNCMB1, LNCOC1, LNCOG, LNCTAM34A, LNP1, LNPEP, LNPK, LNX1, LNX2, LOC100128059, LOC100128079, LOC100128362, LOC100128770, LOC100129434,
LOC100129573, LOC100129844, LOC100129923, LOC100130137, LOC100130268, LOC100130612, LOC100131041, LOC100131496, LOC100132078, LOC100132834, LOC100287808, LOC100288416, LOC100288637, LOC100289230, LOC100419293, LOC100419318, LOC100419713, LOC100420066, LOC100420423, LOC100421116, LOC100421173, LOC100421201, LOC100421259, LOC100421347, LOC100421386,
LOC100421775, LOC100422399, LOC100505774, LOC100505782, LOC100505942, LOC100506235, LOC100506405, LOC100507053, LOC100507250, LOC100652758, LOC100996437, LOC100996660, LOC101060000, LOC101926907, LOC101926948, LOC101927018, LOC101927259, LOC101927269, LOC101927344, LOC101927377, LOC101927557, LOC101927572, LOC101927588, LOC101927608, LOC101927609,
LOC101927661, LOC101927687, LOC101927702, LOC101927822, LOC101927839, LOC101927993, LOC101928053, LOC101928093, LOC101928188, LOC101928295, LOC101928389, LOC101928628, LOC101928796, LOC101928881, LOC101928893, LOC101928965, LOC101928994, LOC101929106, LOC101929130, LOC101929268, LOC101929269, LOC101929270, LOC101929408, LOC101929494, LOC101929566,
LOC101929609, LOC101929657, LOC101929698, LOC101929718, LOC102467226, LOC102546299, LOC102723324, LOC102723670, LOC102723690, LOC102723701, LOC102723834, LOC102724023, LOC102724159, LOC102724768, LOC102724877, LOC105274304, LOC105369147, LOC105369167, LOC105369187, LOC105369728, LOC105369736, LOC105369885, LOC105369908, LOC105370024, LOC105370047,
LOC105370103, LOC105370489, LOC105370532, LOC105370777, LOC105370792, LOC105370829, LOC105370921, LOC105370941, LOC105370947, LOC105370969, LOC105371062, LOC105371083, LOC105371279, LOC105371430, LOC105371574, LOC105371773, LOC105371789, LOC105372165, LOC105372295, LOC105372424, LOC105372430, LOC105372435, LOC105372441, LOC105372480, LOC105372558,
LOC105372703, LOC105372705, LOC105372710, LOC105372738, LOC105372988, LOC105373223, LOC105373418, LOC105373496, LOC105373888, LOC105373953, LOC105373974, LOC105374041, LOC105374171, LOC105374524, LOC105374593, LOC105374901, LOC105374971, LOC105375070, LOC105375743, LOC105375826, LOC105375878, LOC105375888, LOC105375903, LOC105375924, LOC105376060,
LOC105376219, LOC105376292, LOC105376314, LOC105376429, LOC105376805, LOC105376892, LOC105376944, LOC105377134, LOC105377155, LOC105378333, LOC105378482, LOC105378933, LOC105379051, LOC105379327, LOC107984588, LOC107984643, LOC107984948, LOC107985020, LOC107985101, LOC107985532, LOC107985688, LOC107985876, LOC107986277, LOC107986837, LOC112267969,
LOC112268198, LOC115308161, LOC117779438, LOC122455340, LOC122526780, LOC124900179, LOC124900193, LOC124900201, LOC124900208, LOC124900217, LOC124900246, LOC124900256, LOC124900268, LOC124900270, LOC124900275, LOC124900291, LOC124900305, LOC124900311, LOC124900316, LOC124900339, LOC124900361, LOC124900369, LOC124900372, LOC124900375, LOC124900398,
LOC124900414, LOC124900426, LOC124900428, LOC124900430, LOC124900441, LOC124900516, LOC124900521, LOC124900525, LOC124900533, LOC124900557, LOC124900558, LOC124900637, LOC124901122, LOC124901196, LOC124901355, LOC124901405, LOC124901507, LOC124901508, LOC124901526, LOC124901990, LOC124902062, LOC124902108, LOC124902280, LOC124902453, LOC124902477,
LOC124902629, LOC124902769, LOC124902827, LOC124902828, LOC124902860, LOC124902923, LOC124903031, LOC124903037, LOC124903372, LOC124903398, LOC124903422, LOC124903523, LOC124903629, LOC124903667, LOC124903670, LOC124903852, LOC124903931, LOC124903956, LOC124904048, LOC124904072, LOC124904137, LOC124904151, LOC124904154, LOC124904411, LOC124904478,
LOC124904522, LOC124904535, LOC124904544, LOC124904546, LOC124904613, LOC124904631, LOC124904642, LOC124904686, LOC124904687, LOC124904695, LOC124904767, LOC124904769, LOC124904795, LOC124904802, LOC124904890, LOC124904917, LOC124905013, LOC124905119, LOC124905134, LOC124905170, LOC124905176, LOC124905258, LOC124905716, LOC124906002, LOC124906209,
LOC124906348, LOC124906379, LOC124906712, LOC124906892, LOC124907725, LOC124907748, LOC124907760, LOC124907880, LOC124907978, LOC124909383, LOC124909446, LOC127814295, LOC133332, LOC196469, LOC283683, LOC284788, LOC285638, LOC285804, LOC388282, LOC389199, LOC389602, LOC390846, LOC613206, LOC645967, LOC729998,
LOC730098, LOC730668, LOH12CR2, LONP1, LONP2, LONRF1, LONRF3, LOX, LOXHD1, LOXL1, LOXL1-AS1, LOXL2, LOXL2-AS1, LOXL3, LPAR1, LPAR2, LPAR5, LPAR6, LPCAT1, LPCAT2, LPCAT3, LPCAT4, LPGAT1, LPGAT1-AS1, LPIN1,
LPIN2, LPIN3, LPP, LPP-AS2, LPXN, LRAT, LRATD1, LRATD2, LRBA, LRCH1, LRCH3, LRCH4, LRCOL1, LRFN3, LRFN4, LRFN5, LRG1, LRGUK, LRIF1, LRIG1, LRIG2, LRIG2-DT, LRIG3, LRIG3-DT, LRMDA,
LRP1, LRP1-AS, LRP10, LRP11, LRP11-AS1, LRP12, LRP1B, LRP2BP, LRP3, LRP4, LRP4-AS1, LRP5, LRP5L, LRP6, LRP8, LRPAP1, LRPPRC, LRR1, LRRC1, LRRC14, LRRC14B, LRRC15, LRRC17, LRRC2, LRRC20,
LRRC23, LRRC24, LRRC27, LRRC28, LRRC32, LRRC34, LRRC37A3, LRRC37A5P, LRRC37A6P, LRRC37B, LRRC4, LRRC40, LRRC41, LRRC42, LRRC45, LRRC46, LRRC47, LRRC49, LRRC4C, LRRC51, LRRC53, LRRC56, LRRC57, LRRC58, LRRC59,
LRRC61, LRRC63, LRRC7, LRRC70, LRRC71, LRRC74B, LRRC75B, LRRC77P, LRRC78P, LRRC8A, LRRC8B, LRRC8C, LRRC8C-DT, LRRC8D, LRRCC1, LRRD1, LRRFIP1, LRRFIP2, LRRIQ1, LRRIQ3, LRRK1, LRRK2, LRRN4, LRRN4CL, LRSAM1,
LRTM1, LRWD1, LSG1, LSM1, LSM10, LSM11, LSM12, LSM14A, LSM14B, LSM1P2, LSM2, LSM3, LSM4, LSM5, LSM6, LSM7, LSM8, LSP1, LSR, LSS, LST1, LTA4H, LTAP1, LTB4R, LTBP1,
LTBP2, LTBP3, LTBP4, LTBR, LTC4S, LTN1, LTO1, LTV1, LUC7L, LUC7L2, LUC7L3, LUCAT1, LURAP1, LURAP1L, LURAP1L-AS1, LUZP1, LY6G5C, LY6G6D, LY6K, LY6S-AS1, LY75, LY75-CD302, LY86, LY86-AS1, LY9,
LY96, LYAR, LYL1, LYN, LYNX1, LYPD1, LYPD3, LYPD5, LYPLA1, LYPLA2, LYPLAL1, LYPLAL1-DT, LYRM1, LYRM2, LYRM4, LYRM7, LYRM9, LYSET, LYSMD1, LYSMD2, LYSMD3, LYSMD4, LYST, LYVE1, LYZ,
LYZL2, LZIC, LZTFL1, LZTR1, LZTS1, LZTS2, LZTS3, M1AP, M6PR, MAB21L4, MACC1, MACC1-AS1, MACC1-OT1, MACF1, MACIR, MACO1, MACROD1, MACROD2, MACROH2A1, MACROH2A2, MAD1L1, MAD2L1, MAD2L1BP, MAD2L2, MADCAM1,
MADD, MAEA, MAEL, MAF, MAF1, MAFA, MAFB, MAFF, MAFG, MAFG-AS1, MAFK, MAFTRR, MAGED1, MAGED2, MAGEE1, MAGEH1, MAGI1, MAGI2, MAGI2-AS3, MAGI3, MAGIX, MAGOH, MAGOH-DT, MAGOHB, MAGT1,
MAIP1, MAK, MAK16, MALAT1, MALRD1, MALRD1-AS1, MALSU1, MALT1, MAMDC2, MAML1, MAML2, MAML3, MAMLD1, MAMSTR, MAN1A1, MAN1A2, MAN1B1, MAN1B1-DT, MAN1C1, MAN2A1, MAN2A2, MAN2B1, MAN2B2, MAN2C1, MANBA,
MANBAL, MANCR, MANEA, MANEA-DT, MANEAL, MANEALP1, MANF, MANSC1, MAOA, MAOB, MAP1A, MAP1B, MAP1LC3A, MAP1LC3B, MAP1LC3B2, MAP1S, MAP2, MAP2K1, MAP2K2, MAP2K3, MAP2K4, MAP2K4P1, MAP2K5, MAP2K5-DT, MAP2K6,
MAP2K7, MAP3K1, MAP3K10, MAP3K11, MAP3K12, MAP3K13, MAP3K14, MAP3K15, MAP3K2, MAP3K2-DT, MAP3K20, MAP3K21, MAP3K3, MAP3K4, MAP3K4-AS1, MAP3K5, MAP3K6, MAP3K7, MAP3K7CL, MAP3K8, MAP3K9, MAP4, MAP4K1, MAP4K2, MAP4K3,
MAP4K3-DT, MAP4K4, MAP4K5, MAP7, MAP7D1, MAP9, MAPDA, MAPK1, MAPK10, MAPK10-AS1, MAPK11, MAPK12, MAPK13, MAPK14, MAPK1IP1L, MAPK3, MAPK6, MAPK6-DT, MAPK7, MAPK8, MAPK8IP1, MAPK8IP3, MAPK9, MAPK9-DT, MAPKAP1,
MAPKAPK2, MAPKAPK3, MAPKAPK5, MAPKAPK5-AS1, MAPKBP1, MAPRE2, MAPRE3, MAPT, MARCHF1, MARCHF10, MARCHF2, MARCHF3, MARCHF4, MARCHF5, MARCHF6, MARCHF6-DT, MARCHF7, MARCHF8, MARCKS, MARCO, MARCOL, MARF1, MARK2, MARK3, MARK4,
MARS1, MARS2, MARVELD1, MARVELD2, MARVELD3, MASCRNA, MASP1, MAST1, MAST2, MAST3, MAST4, MASTL, MAT2A, MAT2B, MATCAP1, MATCAP2, MATN1-AS1, MATN3, MATR3, MAU2, MAVS, MAX, MAX-AS1, MAZ, MB,
MB21D2, MBD1, MBD2, MBD3, MBD3L1, MBD4, MBD5, MBD6, MBIP, MBLAC1, MBLAC2, MBNL1, MBNL1-AS1, MBNL2, MBNL3, MBOAT1, MBOAT2, MBOAT7, MBP, MBTD1, MBTPS1, MBTPS2, MCAM, MCAT, MCC,
MCCC1, MCCC2, MCEE, MCFD2, MCL1, MCM10, MCM2, MCM3, MCM3AP, MCM3AP-AS1, MCM4, MCM5, MCM6, MCM7, MCM8, MCM8-AS1, MCM9, MCMBP, MCMDC2, MCOLN1, MCOLN2, MCPH1, MCPH1-DT, MCRIP1, MCRIP2,
MCRS1, MCTP1, MCTP2, MCTS1, MCTS2, MCU, MCUB, MCUR1, MDC1, MDFI, MDGA1, MDH1, MDH1B, MDH2, MDK, MDM2, MDM4, MDN1, MDP1, MDS2, ME1, ME2, ME3, MEA1, MEAF6,
MEAK7, MECOM, MECP2, MECR, MED1, MED10, MED11, MED12, MED12L, MED13, MED13L, MED14, MED15, MED15P9, MED16, MED17, MED18, MED19, MED20, MED21, MED22, MED23, MED24, MED25, MED26,
MED27, MED28, MED28-DT, MED29, MED30, MED31, MED4, MED6, MED7, MED8, MED9, MEDAG, MEF2A, MEF2C, MEF2C-AS1, MEF2C-AS2, MEF2D, MEFV, MEG3, MEGF10, MEGF6, MEGF8, MEGF9, MEI1, MEIG1,
MEIKIN, MEIOB, MEIS1, MEIS1-AS2, MEIS2, MELK, MELTF, MELTF-AS1, MEMO1, MEMO1P4, MEN1, MEOX1, MEPCE, MERTK, MESD, MESP2, MEST, MET, METAP1, METAP1D, METAP2, Metazoa_SRP, METRN, METRNL, METTL1,
METTL13, METTL14, METTL14-DT, METTL15, METTL16, METTL17, METTL18, METTL21A, METTL22, METTL23, METTL24, METTL25, METTL25B, METTL26, METTL2A, METTL2B, METTL3, METTL4, METTL5, METTL6, METTL8, METTL9, MEX3A, MEX3B, MEX3C,
MEX3D, MFAP1, MFAP2, MFAP3, MFAP4, MFAP5, MFF, MFF-DT, MFGE8, MFHAS1, MFN1, MFN2, MFNG, MFRP, MFSD1, MFSD11, MFSD12, MFSD2A, MFSD2B, MFSD6, MFSD8, MGA, MGAM, MGAM2, MGAT1,
MGAT2, MGAT4B, MGAT4C, MGAT5, MGAT5B, MGC16275, MGLL, MGME1, MGMT, MGP, MGRN1, MGST1, MGST2, MGST3, MHENCR, MIA, MIA2, MIA2-AS1, MIA3, MIAT, MIATNB, MIB1, MIB2, MICA, MICAL1,
MICAL2, MICAL3, MICALL1, MICALL2, MICB, MICOS10, MICOS10-DT, MICOS13, MICU1, MICU2, MICU3, MID1, MID1IP1, MIDEAS, MIDEAS-AS1, MIDN, MIEF1, MIEF2, MIEN1, MIER1, MIER2, MIER3, MIF, MIF4GD, MIF4GD-DT,
MIGA1, MIGA2, MIIP, MILIP, MILR1, MIMS1, MIMT1, MINCR, MINDY1, MINDY2, MINDY2-DT, MINDY3, MINDY4, MINK1, MINPP1, MIOS, MIPEP, MIPEPP3, MIPOL1, MIR1-1HG, MIR100, MIR100HG, MIR1183, MIR1205, MIR1207,
MIR1245B, MIR1252, MIR125B1, MIR125B2, MIR126, MIR1260B, MIR1284, MIR1286, MIR1289-1, MIR1293, MIR1302-3, MIR130AHG, MIR132, MIR133A1HG, MIR142HG, MIR145, MIR148B, MIR150, MIR153-1, MIR153-2, MIR1538, MIR155HG, MIR1587, MIR17HG, MIR181A2HG,
MIR188, MIR191, MIR1915, MIR1915HG, MIR193A, MIR193B, MIR193BHG, MIR1976, MIR199A1, MIR199A2, MIR199B, MIR203A, MIR210, MIR210HG, MIR2113HG, MIR212, MIR219A1, MIR221, MIR223HG, MIR22HG, MIR2355, MIR23A, MIR23B, MIR27A, MIR27B,
MIR301B, MIR302CHG, MIR3074, MIR3124, MIR3137, MIR3142, MIR3142HG, MIR3143, MIR3147, MIR3147HG, MIR3153, MIR3154, MIR3163, MIR3164, MIR3165, MIR3168, MIR3170, MIR3173, MIR3178, MIR3180-4, MIR3180-5, MIR3181, MIR3188, MIR3189, MIR3190,
MIR3193, MIR3199-2, MIR31HG, MIR3202-2, MIR320A, MIR320C1, MIR325HG, MIR34AHG, MIR3613, MIR3617, MIR3649, MIR3651, MIR3659HG, MIR365BHG, MIR3661, MIR3663, MIR3667HG, MIR3678, MIR3680-1, MIR3680-2, MIR3681HG, MIR3684, MIR373, MIR378A, MIR378D2HG,
MIR3912, MIR3913-1, MIR3914-1, MIR3921, MIR3925, MIR3926-2, MIR3928, MIR3936HG, MIR3939, MIR3943, MIR3945, MIR3945HG, MIR3973, MIR425, MIR4258, MIR4259, MIR4276, MIR4279, MIR4289, MIR4307HG, MIR4314, MIR4422HG, MIR4425, MIR4428, MIR4431,
MIR4433B, MIR4434, MIR4435-1, MIR4435-2, MIR4435-2HG, MIR4437, MIR4439, MIR4441, MIR4449, MIR4453HG, MIR4458HG, MIR4466, MIR4470, MIR4471, MIR4477A, MIR4479, MIR4482, MIR4487, MIR4491, MIR4492, MIR4495, MIR449C, MIR4500, MIR4500HG, MIR4505,
MIR4512, MIR4513, MIR4515, MIR4519, MIR4521, MIR4522, MIR4525, MIR4526, MIR4530, MIR4531, MIR4536-1, MIR4634, MIR4638, MIR4645, MIR4664, MIR4665, MIR4672, MIR4674, MIR4676, MIR4695, MIR4696, MIR4706, MIR4710, MIR4711, MIR4715,
MIR4716, MIR4727, MIR4729, MIR4733, MIR4733HG, MIR4734, MIR4736, MIR4739, MIR4740, MIR4754, MIR4757, MIR4766, MIR4767, MIR4773-2, MIR4777, MIR4783, MIR4787, MIR4791, MIR4795, MIR4799, MIR4804, MIR4999, MIR505, MIR5087, MIR5091,
MIR5093, MIR5094, MIR5188, MIR5194, MIR532, MIR548AJ1, MIR548AL, MIR548AQ, MIR548AW, MIR548C, MIR548F3, MIR548H2, MIR548H3, MIR548H5, MIR548XHG, MIR548Z, MIR5588, MIR5590, MIR5684, MIR5687, MIR5695, MIR5696, MIR5698, MIR5700, MIR5708,
MIR574, MIR582, MIR583HG, MIR584, MIR6079, MIR6081, MIR6089, MIR609, MIR6090, MIR6124, MIR613, MIR615, MIR638, MIR6508, MIR6509, MIR6512, MIR6515, MIR659, MIR6720, MIR6731, MIR6737, MIR6768, MIR6781, MIR6790, MIR6799,
MIR6813, MIR6821, MIR6853, MIR6860, MIR6892, MIR7-2, MIR7-3, MIR7-3HG, MIR7111, MIR7153, MIR7155, MIR759, MIR760, MIR762, MIR762HG, MIR7845, MIR7848, MIR7849, MIR7850, MIR8073, MIR8083, MIR9-1HG, MIR9-3HG, MIR933, MIR942,
MIR99AHG, MIRLET7A2, MIRLET7I, MIRLET7IHG, MIS12, MIS18A, MIS18BP1, MISFA, MISO1, MISP3, MITD1, MITF, MIX23, MKI67, MKKS, MKLN1, MKLN1-AS, MKNK1, MKNK2, MKRN1, MKRN2, MKRN2OS, MKRN3, MKS1, MKX,
MLANA, MLC1, MLEC, MLF1, MLF1-DT, MLF2, MLH1, MLH3, MLKL, MLLT1, MLLT10, MLLT3, MLLT6, MLST8, MLX, MLXIP, MLXIPL, MLYCD, MMAB, MMACHC, MMADHC, MMADHC-DT, MMGT1, MMP11, MMP14,
MMP16, MMP19, MMP2, MMP23B, MMP24OS, MMP25, MMP26, MMP7, MMP8, MMRN2, MMS19, MMS22L, MMUT, MN1, MNAT1, MND1, MNDA, MNMIP1, MNS1, MNT, MOAP1, MOB1A, MOB1B, MOB2, MOB3A,
MOB3C, MOB4, MOCS1, MOCS2, MOCS2-DT, MOCS3, MOGS, MOK, MON1A, MON1B, MON2, MORC2, MORC2-AS1, MORC3, MORC4, MORF4L1, MORF4L2, MORN1, MORN2, MORN3, MORN4, MORN5, MOSMO, MOSPD1, MOSPD2,
MOSPD3, MOV10, MOV10L1, MOXD1, MPC1, MPC2, MPDU1, MPDU1-AS1, MPEG1, MPG, MPHOSPH10, MPHOSPH6, MPHOSPH8, MPHOSPH9, MPI, MPIG6B, MPL, MPLKIP, MPND, MPO, MPP1, MPP2, MPP3, MPP4, MPP7,
MPPE1, MPPED2, MPRIP, MPST, MPV17, MPV17L, MPV17L2, MPZ, MPZL1, MPZL3, MR1, MRAS, MRC2, MRE11, MREG, MRFAP1, MRFAP1L1, MRFAP1L2, MRGBP, MRGPRF, MRGPRF-AS1, MRGPRG-AS1, MRGPRX2, MRI1, MRM1,
MRM2, MRM3, MRNIP, MRNIP-DT, MRO, MROCKI, MROH1, MROH8, MRPL1, MRPL10, MRPL11, MRPL12, MRPL13, MRPL14, MRPL15, MRPL16, MRPL17, MRPL18, MRPL19, MRPL2, MRPL20, MRPL20-AS1, MRPL21, MRPL22, MRPL24,
MRPL27, MRPL28, MRPL3, MRPL30, MRPL32, MRPL33, MRPL34, MRPL35, MRPL36, MRPL37, MRPL38, MRPL39, MRPL4, MRPL40, MRPL41, MRPL42, MRPL43, MRPL44, MRPL45, MRPL46, MRPL47, MRPL48, MRPL49, MRPL50, MRPL51,
MRPL52, MRPL53, MRPL54, MRPL55, MRPL57, MRPL58, MRPL9, MRPS10, MRPS11, MRPS12, MRPS14, MRPS15, MRPS16, MRPS17, MRPS17P1, MRPS18A, MRPS18B, MRPS18C, MRPS2, MRPS21, MRPS22, MRPS23, MRPS24, MRPS25, MRPS26,
MRPS27, MRPS28, MRPS30, MRPS30-DT, MRPS31, MRPS31P5, MRPS33, MRPS34, MRPS35, MRPS5, MRPS6, MRPS7, MRPS9, MRRF, MRS2, MRTFA, MRTFB, MRTO4, MS4A14, MS4A3, MS4A4A, MS4A5, MS4A6A, MS4A7, MSANTD2,
MSANTD2-AS1, MSANTD3, MSANTD4, MSC, MSC-AS1, MSH3, MSH4, MSH5, MSH5-SAPCD1, MSH6, MSI1, MSI2, MSL1, MSL2, MSL3, MSL3P1, MSLN, MSMO1, MSMP, MSN, MSR1, MSRA, MSRB1, MSRB2, MSRB3,
MST1, MSTO1, MSX1, MSX2, MT-CO1, MT-CO3, MT-CYB, MT-ND1, MT-ND3, MT-ND4, MT-ND4L, MT-ND5, MT-ND6, MT-RNR1, MT-TA, MT-TC, MT-TE, MT-TF, MT-TG, MT-TH, MT-TI, MT-TL1, MT-TL2, MT-TN, MT-TQ,
MT-TR, MT-TS2, MT-TT, MT-TW, MT-TY, MT1E, MT1M, MT1X, MT2A, MTA1, MTA1-DT, MTA2, MTA3, MTAP, MTARC1, MTARC2, MTATP6P1, MTATP8P1, MTBP, MTCH1, MTCH2, MTCL1, MTCL2, MTCO2P12, MTCO2P4,
MTCO3P12, MTCP1, MTDH, MTERF1, MTERF2, MTERF3, MTERF4, MTF1, MTF2, MTFMT, MTFP1, MTFR1, MTFR1L, MTFR2, MTG1, MTG2, MTHFD1, MTHFD1L, MTHFD2, MTHFD2L, MTHFR, MTHFS, MTHFSD, MTIF2, MTIF3,
MTLN, MTM1, MTMR1, MTMR10, MTMR11, MTMR12, MTMR14, MTMR2, MTMR3, MTMR4, MTMR7, MTMR8, MTMR9, MTMR9LP, MTNAP1, MTND2P28, MTND4P12, MTND4P18, MTND5P11, MTND6P25, MTNR1A, MTO1, MTOR, MTPAP, MTPN,
MTR, MTRES1, MTREX, MTRF1, MTRF1L, MTRFR, MTRR, MTSS1, MTSS2, MTTP, MTURN, MTUS1, MTUS1-DT, MTUS2, MTX1, MTX2, MTX3, MUC1, MUC12, MUC12-AS1, MUC19, MUL1, MUS81, MUSTN1, MUTYH,
MVB12A, MVB12B, MVD, MVK, MVP, MX1, MX2, MXD1, MXD3, MXD4, MXI1, MXRA5, MXRA7, MXRA8, MYADM, MYB, MYBBP1A, MYBL1, MYBL2, MYBPC1, MYBPC2, MYBPH, MYBPHL, MYC, MYCBP,
MYCBP2, MYCBP2-AS1, MYCBPAP, MYCL, MYCT1, MYD88, MYDGF, MYEF2, MYEOV, MYG1, MYH10, MYH11, MYH15, MYH9, MYH9-DT, MYL11, MYL12-AS1, MYL12A, MYL12B, MYL4, MYL5, MYL6, MYL6B, MYL6B-AS1, MYL9,
MYLIP, MYLK, MYNN, MYO10, MYO15A, MYO18A, MYO18B, MYO19, MYO1A, MYO1B, MYO1C, MYO1D, MYO1E, MYO1F, MYO1G, MYO3B-AS1, MYO5A, MYO5B, MYO5C, MYO6, MYO7A, MYO9A, MYO9B, MYOCD, MYOCOS,
MYOF, MYOM1, MYOM2, MYORG, MYOT, MYOZ1, MYPOP, MYRF, MYSM1, MYZAP, MZB1, MZF1, MZT1, MZT2A, MZT2B, N4BP1, N4BP2, N4BP2L1, N4BP2L2, N4BP3, NAA10, NAA15, NAA16, NAA20, NAA25,
NAA30, NAA35, NAA38, NAA40, NAA50, NAA50P2, NAA60, NAA80, NAAA, NAALADL2, NAB1, NAB2, NABP1, NABP2, NACA, NACA4P, NACAP2, NACC1, NACC2, NADK, NADK2, NADSYN1, NAE1, NAF1, NAGA,
NAGK, NAGLU, NAGPA, NAIF1, NALT1, NAMPT, NAMPT-AS1, NANOS1, NANOS3, NANP, NANS, NAP1L1, NAP1L2, NAP1L3, NAP1L4, NAPA, NAPB, NAPEPLD, NAPG, NAPRT, NAPSB, NARF, NARF-AS2, NARS1, NARS2,
NASP, NAT1, NAT10, NAT9, NATD1, NAV1, NAV2, NAV2-AS3, NAV3, NAXD, NAXE, NBAS, NBDY, NBEA, NBEAL1, NBEAL2, NBN, NBPF1, NBPF11, NBPF12, NBPF15, NBPF19, NBPF25P, NBPF26, NBPF3,
NBPF9, NBR1, NBR2, NCALD, NCAM1, NCAM1-AS2, NCAM2, NCAPD2, NCAPD3, NCAPG, NCAPG2, NCAPH, NCAPH2, NCBP1, NCBP2, NCBP2AS2, NCBP2L, NCBP3, NCDN, NCEH1, NCF2, NCF4, NCF4-AS1, NCK1, NCK1-DT,
NCK2, NCKAP1, NCKAP1L, NCKAP5, NCKAP5L, NCKIPSD, NCLN, NCOA1, NCOA2, NCOA3, NCOA4, NCOA5, NCOA6, NCOA7, NCOR1, NCOR2, NCR3LG1, NCS1, NCSTN, NDC1, NDC80, NDE1, NDE1P2, NDEL1, NDFIP1,
NDFIP2, NDFIP2-AS1, NDNF, NDOR1, NDP, NDRG1, NDRG2, NDRG3, NDRG4, NDST1, NDST2, NDST4, NDUFA1, NDUFA10, NDUFA11, NDUFA12, NDUFA13, NDUFA2, NDUFA3, NDUFA5, NDUFA6, NDUFA6-DT, NDUFA7, NDUFA8, NDUFA9,
NDUFAB1, NDUFAF1, NDUFAF2, NDUFAF3, NDUFAF4, NDUFAF5, NDUFAF6, NDUFAF7, NDUFAF8, NDUFB1, NDUFB10, NDUFB11, NDUFB2, NDUFB2-AS1, NDUFB3, NDUFB4, NDUFB5, NDUFB6, NDUFB7, NDUFB8, NDUFB9, NDUFC1, NDUFC2, NDUFC2-KCTD14, NDUFS1,
NDUFS2, NDUFS3, NDUFS4, NDUFS5, NDUFS6, NDUFS7, NDUFS8, NDUFV1, NDUFV1-DT, NDUFV2, NDUFV2-AS1, NDUFV3, NEAT1, NECAB1, NECAB2, NECAB3, NECAP1, NECAP2, NECTIN1, NECTIN2, NECTIN3, NEDD1, NEDD4, NEDD4L, NEDD8,
NEDD8-MDP1, NEDD9, NEGR1, NEIL1, NEIL2, NEIL3, NEK1, NEK10, NEK11, NEK2, NEK2-DT, NEK3, NEK4, NEK5, NEK6, NEK7, NEK8, NEK9, NELFA, NELFB, NELFCD, NELFE, NEMF, NEMP1, NEMP2,
NEMP2-DT, NENF, NEO1, NEPRO-AS1, NES, NET1, NEU1, NEU3, NEU4, NEURL1, NEURL1-AS1, NEURL2, NEURL4, NEUROD6, NEUROG3, NEXN, NEXN-AS1, NF1, NF2, NFASC, NFAT5, NFATC1, NFATC2, NFATC2IP, NFATC3,
NFATC4, NFE2, NFE2L1, NFE2L1-DT, NFE2L2, NFE2L3, NFE4, NFIA, NFIA-AS1, NFIB, NFIC, NFIL3, NFIX, NFKB1, NFKB2, NFKBIA, NFKBIB, NFKBID, NFKBIE, NFKBIL1, NFKBIZ, NFRKB, NFS1, NFU1, NFX1,
NFXL1, NFYA, NFYB, NFYC, NGDN, NGEF, NGF, NGF-AS1, NGFR, NGFR-AS1, NGLY1, NGRN, NHEJ1, NHERF1, NHERF2, NHLRC1, NHLRC2, NHLRC3, NHLRC4, NHP2, NHS, NHSL1, NHSL2, NHSL3, NIBAN1,
NIBAN2, NIBAN3, NICN1, NID1, NIF3L1, NIFK, NIFK-AS1, NIFKP3, NIN, NINJ1, NINJ2, NINJ2-AS1, NIP7, NIPA1, NIPA2, NIPAL2, NIPBL, NIPSNAP1, NIPSNAP2, NIPSNAP3A, NIPSNAP3B, NISCH, NIT1, NIT2, NKAIN1,
NKAIN4, NKAP, NKAPD1, NKAPP1, NKD1, NKD2, NKG7, NKILA, NKIRAS1, NKIRAS2, NKPD1, NKRF, NKTR, NKX3-1, NKX3-2, NKX6-3, NLE1, NLGN1, NLGN2, NLK, NLN, NLRC4, NLRC5, NLRP1, NLRP12,
NLRP14, NLRP2, NLRP3, NLRP4, NLRX1, NMB, NMD3, NME1, NME1-NME2, NME2, NME3, NME4, NME5, NME6, NME7, NMI, NMNAT1, NMNAT2, NMRAL1, NMRK1, NMT1, NMT2, NMU, NNMT, NNT,
NOA1, NOAZFP, NOB1, NOC2L, NOC3L, NOC4L, NOCT, NOD1, NOL10, NOL11, NOL12, NOL3, NOL4L, NOL6, NOL7, NOL8, NOL9, NOLC1, NOM1, NONO, NOP10, NOP14, NOP16, NOP2, NOP35P1,
NOP53, NOP56, NOP58, NOP9, NOPCHAP1, NORAD, NOS1AP, NOS3, NOSIP, NOTCH1, NOTCH2NLA, NOTUM, NOVA1, NOVA1-DT, NOX4, NOX5, NOXA1, NOXO1, NPAS1, NPAS2, NPAS3, NPAT, NPC1, NPC2, NPDC1,
NPEPPS, NPEPPSP1, NPHP1, NPHP3, NPHP3-ACAD11, NPHP3-AS1, NPHP4, NPIPB2, NPIPB8, NPL, NPLOC4, NPM1, NPM2, NPM3, NPR1, NPRL2, NPRL3, NPSR1-AS1, NPTN, NPW, NQO1, NQO1-AS1, NQO1-DT, NQO2, NQO2-AS1,
NR0B2, NR1D1, NR1D2, NR1H2, NR1H3, NR1I2, NR2C1, NR2C2, NR2C2AP, NR2F1, NR2F1-AS1, NR2F2, NR2F2-AS1, NR2F6, NR3C1, NR3C2, NR4A1, NR4A2, NR4A3, NR5A2, NR6A1, NRAD1, NRARP, NRAS, NRAV,
NRBF2, NRBP1, NRBP2, NRCAM, NRDC, NRDE2, NREP, NRF1, NRG1, NRG4, NRGN, NRIP1, NRIP2, NRIP3, NRIP3-DT, NRL, NRM, NRN1L, NRP1, NRP2, NRROS, NRSN2, NRSN2-AS1, NRXN1, NRXN2,
NRXN3, NSA2, NSD1, NSD2, NSD3, NSDHL, NSFL1C, NSG2, NSL1, NSMAF, NSMCE1, NSMCE1-DT, NSMCE2, NSMCE3, NSMCE4A, NSMF, NSRP1, NSUN2, NSUN3, NSUN4, NSUN5, NSUN6, NT5C, NT5C1A, NT5C2,
NT5C3A, NT5DC1, NT5DC2, NT5DC3, NT5DC4, NT5E, NT5M, NTAN1, NTAQ1, NTF3, NTF4, NTHL1, NTM, NTMT1, NTN1, NTN3, NTNG1, NTNG2, NTPCR, NTRK1, NTS, NTSR1, NUAK1, NUAK2, NUB1,
NUBP1, NUBP2, NUBPL, NUCB1, NUCB1-AS1, NUCB2, NUCKS1, NUCLEOLIN, NUDC, NUDCD1, NUDCD2, NUDCD3, NUDT1, NUDT11, NUDT12, NUDT13, NUDT15, NUDT16, NUDT16-DT, NUDT16L1, NUDT17, NUDT18, NUDT19, NUDT2, NUDT21,
NUDT22, NUDT3, NUDT4, NUDT5, NUDT6, NUDT7, NUDT8, NUDT9, NUF2, NUFIP1, NUFIP2, NUGGC, NUMA1, NUMA1-AS1, NUMBL, NUP107, NUP133, NUP153, NUP155, NUP160, NUP188, NUP205, NUP210, NUP210L, NUP214,
NUP35, NUP37, NUP42, NUP43, NUP50, NUP50-DT, NUP54, NUP58, NUP62, NUP85, NUP88, NUP93, NUP93-DT, NUP98, NUPR1, NUS1, NUSAP1, NUTF2, NUTM1, NUTM2A-AS1, NUTM2B-AS1, NVL, NXF1, NXN, NXNL2,
NXPE2P1, NXPE3, NXT1, NXT2, NYAP1, OAF, OARD1, OAS1, OAS2, OAS3, OASL, OASL2P, OAT, OAZ1, OAZ2, OAZ3, OBI1, OBI1-AS1, OBSCN-AS1, OBSL1, OC90, OCEL1, OCIAD1, OCRL, OCSTAMP,
ODAD1, ODAD3, ODAD4, ODC1, ODF2, ODF2L, ODR4, OFD1, OGA, OGDH, OGFOD1, OGFOD2, OGFOD3, OGFR, OGFRL1, OGG1, OGN, OGT, OIP5, OIP5-AS1, OLA1, OLA1P2, OLAH, OLFM1, OLFM2,
OLFML2B, OLFML3, OLIG1, OLMALINC, OLR1, OMA1, OMD, ONECUT2, ONECUT3, OPA1, OPA3, OPLAH, OPN3, OPRL1, OPTN, OR10AA1P, OR10J6P, OR11K2P, OR1F2P, OR2AD1P, OR2B11, OR2I1, OR2W1-AS1, OR4D10, OR4D8P,
OR51B5, OR51E2, OR52B5P, OR52N3P, OR5AK4P, OR6P1, OR7A5, OR7E102P, OR8A2P, OR8Q1P, OR9L1P, ORAI1, ORAI2, ORAI3, ORC1, ORC2, ORC3, ORC4, ORC5, ORC6, ORMDL1, ORMDL2, ORMDL3, OS9, OSBP,
OSBP2, OSBPL10, OSBPL10-AS1, OSBPL11, OSBPL1A, OSBPL3, OSBPL5, OSBPL6, OSBPL7, OSBPL8, OSBPL9, OSCAR, OSCP1, OSER1, OSER1-DT, OSGEP, OSGEPL1, OSGEPL1-AS1, OSGIN1, OSGIN2, OSM, OSMR, OSR1, OSR2, OST4,
OSTC, OSTF1, OSTM1, OTOP2, OTUB1, OTUB2, OTUD1, OTUD3, OTUD4, OTUD5, OTUD6B, OTUD6B-AS1, OTUD7A, OTUD7B, OTULIN, OTULIN-DT, OTULINL, OTX1, OVCA2, OVOL1, OVOL1-AS1, OXA1L, OXA1L-DT, OXCT1, OXER1,
OXLD1, OXNAD1, OXR1, OXSM, OXSR1, OXTR, P2RX1, P2RX4, P2RX5, P2RX6, P2RX7, P2RY12, P2RY14, P2RY2, P2RY6, P2RY8, P3H1, P3H2, P3H2-AS1, P3H3, P3H4, P4HA1, P4HA2, P4HA2-AS1, P4HB,
P4HTM, PA2G4, PAAF1, PABIR1, PABIR2, PABIR3, PABPC1, PABPC1L, PABPC4, PABPC5, PABPN1, PACC1, PACRG, PACRGL, PACS1, PACSIN1, PACSIN2, PACSIN3, PADI1, PADI2, PAF1, PAFAH1B1, PAFAH1B2, PAFAH1B3, PAFAH2,
PAG1, PAGR1, PAICS, PAIP1, PAIP2, PAIP2B, PAK1, PAK1IP1, PAK2, PAK3, PAK4, PAK5, PALB2, PALD1, PALLD, PALM2AKAP2-AS1, PALMD, PALS1, PAM, PAM16, PAMR1, PAN2, PAN3, PANK1, PANK1-AS1,
PANK2, PANK3, PANK4, PANO1, PANX1, PANX2, PAOX, PAPLN, PAPOLA, PAPOLG, PAPSS1, PAPSS2, PAQR3, PAQR4, PARAIL, PARD3, PARD3B, PARD6A, PARD6B, PARD6G-AS1, PARG, PARGP1, PARK7, PARL, PARM1,
PARN, PARP1, PARP10, PARP11, PARP12, PARP14, PARP16, PARP2, PARP3, PARP4, PARP6, PARP8, PARP9, PARPBP, PARS2, PART1, PARVA, PARVB, PARVG, PASK, PATJ, PATL1, PATL1-DT, PATL2, PATZ1,
PAWR, PAWRP1, PAX5, PAX6, PAX8-AS1, PAX9, PAXBP1, PAXBP1-AS1, PAXIP1, PAXIP1-DT, PBDC1, PBK, PBLD, PBRM1, PBX1, PBX2, PBX3, PBX4, PBXIP1, PC, PCAT18, PCAT7, PCBD1, PCBD2, PCBP1,
PCBP1-AS1, PCBP2, PCBP3, PCBP4, PCCA, PCCB, PCDH1, PCDH12, PCDH18, PCDH7, PCDH9, PCDHA4, PCDHA6, PCDHB15, PCDHB5, PCDHGA4, PCDHGA8, PCDHGB2, PCDHGC3, PCDHGC5, PCED1A, PCED1B, PCED1B-AS1, PCF11, PCGF1,
PCGF2, PCGF3, PCGF3-AS1, PCGF5, PCGF6, PCID2, PCIF1, PCK1, PCK2, PCLAF, PCM1, PCMT1, PCMTD1, PCMTD2, PCNA, PCNP, PCNT, PCNX1, PCNX2, PCNX3, PCNX4, PCNX4-DT, PCOLCE, PCOTH, PCP4,
PCSK4, PCSK5, PCSK6, PCSK6-AS1, PCSK7, PCSK9, PCTP, PCYOX1, PCYOX1L, PCYT1A, PCYT1B, PDAP1, PDCD1, PDCD10, PDCD11, PDCD1LG2, PDCD2, PDCD2L, PDCD2P1, PDCD4, PDCD5, PDCD6, PDCD6IP, PDCD6IPP2, PDCD7,
PDCL, PDCL2, PDCL3, PDE11A, PDE1A, PDE1B, PDE2A, PDE3A, PDE3B, PDE4A, PDE4B, PDE4C, PDE4D, PDE4D-AS1, PDE4DIP, PDE4DIPP6, PDE5A, PDE6D, PDE7A, PDE7B, PDE7B-AS1, PDE8A, PDF, PDGFA, PDGFA-DT,
PDGFB, PDGFC, PDGFRA, PDGFRB, PDHA1, PDHA1P1, PDHB, PDHX, PDIA3, PDIA4, PDIA5, PDIA6, PDIK1L, PDK1, PDK2, PDK3, PDK4, PDLIM1, PDLIM2, PDLIM3, PDLIM4, PDLIM5, PDLIM7, PDP1, PDP2,
PDPK1, PDPN, PDPR, PDPR2P, PDRG1, PDS5A, PDS5B, PDSS1, PDSS2, PDXDC1, PDXDC2P, PDXDC2P-NPIPB14P, PDXK, PDXP, PDXP-DT, PDYN-AS1, PDZD11, PDZD2, PDZD4, PDZD7, PDZD8, PDZRN3, PDZRN3-AS1, PEA15, PEAK1,
PEAK3, PEBP1, PEBP4, PECAM1, PECR, PEDS1, PEDS1-UBE2V1, PEF1, PEG10, PEG3, PELI1, PELI2, PELI3, PELO, PELO-AS1, PELP1, PELP1-DT, PEMT, PEPD, PER1, PER2, PER3, PERP, PES1, PET100,
PET117, PEX1, PEX10, PEX11A, PEX11B, PEX11G, PEX12, PEX13, PEX14, PEX16, PEX19, PEX2, PEX26, PEX3, PEX39, PEX5, PEX5L, PEX6, PEX7, PFAS, PFDN1, PFDN2, PFDN4, PFDN5, PFDN6

Factor: CDK8 (cyclin dependent kinase 8)
